Gene set: Crouzon disease ORPHA:207
Species: Homo sapiens
Database: Enrichr library Orphanet Augmented 2021
Set type: genes associated with a disease
Resource: http://www.orphadata.org/

Genes (102):
SCAF1 ZNF219 PAK4 PTPRU FASN CNOT12 NR2F6 CMTM4 AGAP1 NECTIN1 AGRN CELSR2 SIX5 INTS1 LRRC75B SACK1H B4GALNT4 CADM4 VWA1 DAG1 MTSS2 GOLGA2P7 FGFR2 NACC1 ZNF205
PTOV1 RAPGEFL1 DDR1 ARVCF PLXNB2 TBC1D16 GPC1 PIK3R2 ARHGEF17 ERF TMEM184B SEMA3F CASKIN2 TMEM63B DVL1 B4GALT2 ZNF768 PLXNA1 ERBB2 MTA1 TEAD2 SNX33 NSMF BOK TAOK2
NHSL3 LAMA5 FBXL19 GNA11 ARHGEF16 NTN1 CLSTN1 GLIS2 TPRN MEGF8 GIPC1 CDH24 BCAM UNC5B PCDH1 LMTK3 ZC3H7B CHPF CAMSAP3 NLGN2 DOK4 SEMA4C MMP15 FGFR3 ATN1
CIC CDC42EP4 SCRIB LRP5 ARHGAP39 WIZ PLXNB1 EPHB4 EPHB3 PLEKHG5 COL18A1 MAPK8IP1 AC007325 CSNK1E DLG5 CEP170B DAB2IP PRRC2A HS6ST1 MEX3D PTPRF PRKCSH PRR12 LLGL1 SPTBN2
RTKN SAMD4B
